Organism: Xenopus tropicalis
Source: Gene Ontology annotations
Aspect: biological process
Evidence codes: IEA electronic annotation

Genes annotated directly (1):
- celsr2 (cadherin EGF LAG seven-pass G-type receptor 2): acts upstream of or within, IEA

GO term: post-embryonic appendage morphogenesis
The process, occurring after embryonic development, by which the anatomical structures of an appendage are generated and organized. An appendage is an organ or part that is attached to the trunk of an organism, such as a limb or a branch.
Identifier: GO:0035120
Parent terms: is a post-embryonic animal morphogenesis; is a appendage morphogenesis
